positive regulation of peptidyl-serine phosphorylation
Homo sapiens, Harmonizome dataset GO Biological Process Annotations 2023

Any process that activates or increases the frequency, rate or extent of the phosphorylation of peptidyl-serine. (Gene Ontology, GO_0033138)

Link: http://amigo.geneontology.org/amigo/term/GO_0033138
Set type: biological process
Association: gene-biological process associations from curated gene annotations
Measurement: association by literature curation

Genes (90):
PFN2, OSM, IFNE, IFNW1, RAMP3, STK4, TFRC, NTF4, HAX1, LATS1, APP, OPRD1, FNIP1, CAV1, PRKD1, FNIP2, VEGFA, TGFB1, IFNA8, IFNA14, AKT1, SNCA, BDNF, TXN, AKAP9,
CNOT9, HDAC6, CALCR, DOCK7, IFNG, IFNA21, TBK1, TCL1B, RPTOR, NTF3, AVP, CD44, HSP90AB1, IL11, TCL1A, IFNA7, BCAR3, CSF3, MAD2L2, RIPK2, IL6, SPRY2, SH2D1A, LIF, PDCD10,
NOS1, ATP2B4, SH2D3A, IFNA6, NGF, IFNA1, IFNA5, EIF4G1, IFNB1, IRGM, CREBL2, IFNA10, IFNK, GAS6, HCLS1, CNOT12, TRIM6, EGFR, CAPRIN2, STOX1, NTRK3, IFNA16, IFNA4, BRAF, SH2D3C,
PRKD2, IFNA17, WNT3A, ARAF, HSP90AA1, SFRP2, PINK1, IFNA2, TENM1, PARK7, RAF1, TNF, PAK1, AXIN1, AMH
